Organism: Homo sapiens
Source: miEAA, NPInter mature

microRNAs (35):
hsa-miR-3158-3p, hsa-miR-499a-3p, hsa-miR-211-5p, hsa-miR-1236-3p, hsa-miR-877-3p, hsa-miR-1272, hsa-miR-520b-3p, hsa-miR-106b-3p, hsa-miR-1537-3p, hsa-miR-1273c, hsa-miR-623, hsa-miR-520c-3p, hsa-miR-9-5p, hsa-miR-1226-3p, hsa-miR-1294, hsa-miR-3120-3p, hsa-miR-3197, hsa-miR-516a-3p, hsa-miR-155-3p, hsa-miR-138-2-3p, hsa-miR-18a-3p, hsa-miR-377-3p, hsa-miR-6866-3p, hsa-miR-516b-3p, hsa-miR-548p,
hsa-miR-127-3p, hsa-miR-629-3p, hsa-miR-302c-3p, hsa-miR-1278, hsa-miR-874-3p, hsa-miR-3166, hsa-miR-512-3p, hsa-miR-485-3p, hsa-miR-580-3p, hsa-miR-204-5p

microRNA set: ADH5
